# MHC class I deficiency

Organism: Homo sapiens
Source: Alliance of Genome Resources disease annotations
Evidence codes: IAGP association of genotype and phenotype

A severe combined immunodeficiency that is characterized by recurrent bacterial, viral, and fungal infections, especially of the lung, and sterile necrotizing granulomas of the skin, develops_from deficiency or decreased surface expression of MHC Class I, has material basis in autosomal recessive inheritance of mutation affecting MHC Class I production or expression and frequently involves TAP1 and TAP2 subunits, and is typically asymptomatic in infancy.

Associated genes (3):
- TAP1 (transporter 1, ATP binding cassette subfamily B member): implicated, IAGP
- TAP2 (transporter 2, ATP binding cassette subfamily B member): implicated, IAGP
- TAPBP (TAP binding protein): implicated, IAGP

Identifier: DOID:0060009
Synonyms: Bare Lymphocyte Syndrome, Type 1; Bare Lymphocyte Syndrome, Type I; BLSI; BLS, Type I; HLA class I deficiency
Parent terms: is a severe combined immunodeficiency
